axonal transport
Gallus gallus, Gene Ontology annotations

The directed movement of organelles or molecules along microtubules in axons.

Identifier: GO:0098930
Synonyms: axon cargo transport; axoplasmic transport
Parent terms: is a axo-dendritic transport
Child terms with annotated genes: anterograde axonal transport (24); retrograde axonal transport (10); axonal transport of mitochondrion (11)
Aspect: biological process
Evidence codes: IEA electronic annotation

Genes annotated directly (1):
- TMEM230 (transmembrane protein 230): involved in, IEA

Further genes annotated to more specific terms (36):
A0A8V0Z6U3, AP3M2, AP3B2, HSBP1, MGARP, MAP1A, BLOC1S1, RAB21, SYBU, KIF1B, HIF1A, NETO1, NEFH, KIF1A, ACTR10, ARMC10, SPAST, DLG2, A0A8V0YM68, ARL8A, ACTR10L, BLOC1S2, DTNBP1, BLOC1S6, ARL8BL,
LOC107050879, AP3M1, PAFAH1B1, KIF5B, NEFL, DYNC1H1, AP3D1, BLOC1S5, HSPB1, AP3S1, ARL8B
